chr12 2971911 2999084
Gallus gallus, miEAA, miRBase Cluster precursor

microRNAs (2):
- gga-let-7g
- gga-mir-135a-1
